Organism: Canis lupus familiaris
Source: Gene Ontology annotations
Aspect: molecular function
Evidence codes: IEA electronic annotation

Genes annotated directly (2):
- HTATSF1 (HIV-1 Tat specific factor 1): enables, IEA
- CHD1L (chromodomain helicase DNA binding protein 1 like): enables, IEA

GO term: poly-ADP-D-ribose modification-dependent protein binding
Binding to a protein upon poly-ADP-ribosylation of the target protein.
Identifier: GO:0160004
Parent terms: is a ADP-D-ribose modification-dependent protein binding
